muscle cell of dorsal oblique muscle 5
Drosophila melanogaster, FlyBase phenotype annotations (phenotypic class, or the anatomical structure affected)

Any muscle cell (FBbt:00005074) that is part of some dorsal oblique muscle 5 (FBbt:00058441).

Identifier: FBbt:00000613
Synonyms: A1-7 DO5 cell; DO5 muscle cell; muscle cell of A1-7 dorsal oblique muscle 5; muscle cell of abdominal dorsal oblique muscle 5; muscle cell of muscle 20; muscle cell of muscle 20 - dorso-lateral external longitudinal
Parent terms: is a A1-7 dorsal oblique muscle cell; part of dorsal oblique muscle 5
Child terms with annotated genes: muscle cell of abdominal 1 dorsal oblique muscle 5 (4); muscle cell of abdominal 2 dorsal oblique muscle 5 (5); muscle cell of abdominal 3 dorsal oblique muscle 5 (5); muscle cell of abdominal 4 dorsal oblique muscle 5 (5); muscle cell of abdominal 5 dorsal oblique muscle 5 (5); muscle cell of abdominal 6 dorsal oblique muscle 5 (5); muscle cell of abdominal 7 dorsal oblique muscle 5 (5)

Genes whose perturbation gives this phenotype (2):
- hoip (hoi-polloi): hoip<1> (embryonic stage) PMID:26293307
- kn (knot): kn<col-1> (ectopic) PMID:22200594

Further genes annotated to more specific terms (4):
- ab (abrupt)
- insc (inscuteable)
- numb (numb)
- spdo (sanpodo)
